Mullerian aplasia and hyperandrogenism
Homo sapiens, DISEASES (Jensen lab), knowledge channel; confidence from 1 to 5

A disorder of sexual development characterized by primary amenorrhea, an underdeveloped or absent uterus, and clinical hyperandrogenism that has material basis in heterozygous mutation in the WNT4 gene on chromosome 1p36.12.

Identifier: DOID:0111526
Synonyms: Mullerian duct failure and hyperandrogenism; WNT4 deficiency
Parent terms: is a autosomal dominant disease; is a hyperandrogenism; is a disorder of sexual development

Genes annotated directly (1):
- WNT4 (Wnt family member 4): confidence 5, MedlinePlus
